OR4N2 (Homo sapiens): relations recorded in curated interaction databases

OR4N2 interacts with ABCA2 (BioGRID) [PMID 33961781]; ABCC10 (BioGRID) [PMID 33961781]; AMFR (BioGRID) [PMID 33961781]; CLCN3 (BioGRID) [PMID 33961781]; DPY19L4 (BioGRID) [PMID 33961781]; EMC1 (BioGRID) [PMID 33961781]; EMC10 (BioGRID) [PMID 33961781]; EMC7 (BioGRID) [PMID 33961781]; EMC8 (BioGRID) [PMID 33961781]; GLRB (BioGRID) [PMID 33961781]; LRRC8E (BioGRID) [PMID 33961781]; PIGM (BioGRID) [PMID 33961781]; PIGO (BioGRID) [PMID 33961781]; RHBDD1 (BioGRID) [PMID 33961781]; S100A10 (IntAct/BioGRID) [PMID 30021884]; SARAF (BioGRID) [PMID 33961781]; SLC12A4 (BioGRID) [PMID 33961781]; SLC12A7 (BioGRID) [PMID 33961781]; SLC12A9 (BioGRID) [PMID 33961781]; SLC4A2 (BioGRID) [PMID 33961781]; SLC5A3 (BioGRID) [PMID 33961781]; SLC7A3 (BioGRID) [PMID 33961781]; TMEM179B (BioGRID) [PMID 33961781]; TMEM259 (BioGRID) [PMID 33961781]; TMEM94 (BioGRID) [PMID 33961781].
OR4N2 interacts with UBB (BioGRID) [PMID 33961781]; UBQLN1 (BioGRID) [PMID 33961781]; UBQLN2 (BioGRID) [PMID 33961781].